protein-lysine N-methyltransferase activity
Canis lupus familiaris, Gene Ontology annotations

Catalysis of the transfer of a methyl group from S-adenosyl-L-methionine to the epsilon-amino group of a lysine residue in a protein substrate.

Identifier: GO:0016279
Synonyms: protein (lysine) methyltransferase activity; protein lysine methylase activity
Parent terms: is a protein methyltransferase activity; is a lysine N-methyltransferase activity
Child terms with annotated genes: calmodulin-lysine N-methyltransferase activity (1); histone H3K79 methyltransferase activity (1); histone H4K20 methyltransferase activity (6); histone H3K4 methyltransferase activity (17); histone H3K9 methyltransferase activity (11); histone H3K36 methyltransferase activity (13); histone H3K27 methyltransferase activity (5); histone H3K56 methyltransferase activity (1)
Aspect: molecular function
Evidence codes: IBA biological aspect of ancestor; IEA electronic annotation

Genes annotated directly (1):
- METTL21A (methyltransferase 21A, HSPA lysine): enables, IBA

Genes annotated directly: enables, IEA (11):
- ASH1L (ASH1 like histone lysine methyltransferase)
- EHMT1 (euchromatic histone lysine methyltransferase 1)
- EHMT2 (euchromatic histone lysine methyltransferase 2)
- EZH1 (enhancer of zeste 1 polycomb repressive complex 2 subunit)
- EZH2 (enhancer of zeste 2 polycomb repressive complex 2 subunit)
- METTL21C (methyltransferase 21C, AARS1 lysine)
- SETD2 (SET domain containing 2, histone lysine methyltransferase)
- SETD4 (SET domain containing 4)
- SETMAR (SET domain without mariner transposase fusion)
- SMYD2 (SET and MYND domain containing 2)
- SMYD5 (SMYD family member 5)

Genes annotated directly: enables, IEA; IBA (5):
EEF1AKMT1, ATPSCKMT, SETD6, SETD7, ANTKMT

Genes annotated directly: enables, IBA; IEA (7):
- CSKMT (citrate synthase lysine methyltransferase)
- EEF1AKMT2 (EEF1A lysine methyltransferase 2)
- EEF1AKMT4
- ETFBKMT (electron transfer flavoprotein subunit beta lysine methyltransferase)
- METTL13 (methyltransferase 13, eEF1A N-terminus and K55)
- SETD3 (SET domain containing 3, actin N3(tau)-histidine methyltransferase)
- VCPKMT (valosin containing protein lysine methyltransferase)

Further genes annotated to more specific terms (29):
- NSD2 (nuclear receptor binding SET domain protein 2)
- SETDB1 (SET domain bifurcated histone lysine methyltransferase 1)
- NSD1 (nuclear receptor binding SET domain protein 1)
- SETD1B (SET domain containing 1B, histone lysine methyltransferase)
- KMT5B (lysine methyltransferase 5B)
- SETDB2 (SET domain bifurcated histone lysine methyltransferase 2)
- SUV39H2 (SUV39H2 histone lysine methyltransferase)
- KMT5C (lysine methyltransferase 5C)
- TP53BP1 (tumor protein p53 binding protein 1)
- PRDM2 (PR/SET domain 2)
- ZNF467 (zinc finger protein 467)
- LOC100686099 (zinc finger protein 84)
- PRDM16 (PR/SET domain 16)
- SMYD3 (SET and MYND domain containing 3)
- KMT2A (lysine methyltransferase 2A)
- DOT1L (DOT1 like histone lysine methyltransferase)
- PRDM6 (PR/SET domain 6)
- SMYD1 (SET and MYND domain containing 1)
- PRDM8 (PR/SET domain 8)
- SETD1A (SET domain containing 1A, histone lysine methyltransferase)
- CAMKMT (calmodulin-lysine N-methyltransferase)
- SUV39H1 (SUV39H1 histone lysine methyltransferase)
- SETD5 (SET domain containing 5)
- NSD3 (nuclear receptor binding SET domain protein 3)
- SETBP1 (SET binding protein 1)
- JARID2 (jumonji and AT-rich interaction domain containing 2)
- KMT2D (lysine methyltransferase 2D)
- KMT2B (lysine methyltransferase 2B)
- A0A8I3NED1
